GO term: acyl-CoA biosynthetic process
Species: Homo sapiens
Database: Gene Ontology annotations
Description: The chemical reactions and pathways resulting in the formation of acyl-CoA, any derivative of coenzyme A in which the sulfhydryl group is in thiolester linkage with an acyl group.
Identifier: GO:0071616
Synonyms: acyl-CoA anabolism; acyl-CoA biosynthesis; acyl-CoA formation; acyl-CoA synthesis
Parent terms: is a acyl-CoA metabolic process; is a sulfur compound biosynthetic process; is a purine-containing compound biosynthetic process; is a nucleoside phosphate biosynthetic process
Child terms with annotated genes: acetyl-CoA biosynthetic process (13); fatty-acyl-CoA biosynthetic process (28); succinyl-CoA biosynthetic process (6); malonyl-CoA biosynthetic process (3)
Aspect: biological process
Evidence codes: IEA electronic annotation

Genes annotated directly (1):
- ACLY (ATP citrate lyase): involved in, IEA

Further genes annotated to more specific terms (45):
ELOVL6, ACSS1, ACSL4, ELOVL3, PDHB, PDHA1, ELOVL7, PPT1, ACAT1, ACSBG2, HTD2, FASN, DLST, TECR, ELOVL5, DLAT, ACSL1, ACSL6, HSD17B12, ELOVL2, PPCS, DIP2A, MMUT, PDHX, MCEE,
ACSF3, DLD, CBR4, SLC27A2, PDHA2, ACSL5, ACSS2, ACACA, MLYCD, ACSL3, HACD2, PCCA, GCDH, ELOVL4, ACACB, PPT2, ACSBG1, ELOVL1, HACD1, OGDH
